Organism: Mus musculus
Source: Mouse Genome Informatics, Mammalian Phenotype annotations of single-gene genotypes

Genes whose perturbation gives this phenotype (1):
- Hyal2 (hyaluronoglucosaminidase 2): Hyal2<tm1.1Bfla>/Hyal2<tm1.1Bfla> PMID:28081210

Phenotype: cor triatriatum sinistrum
a heart with 3 atria, is in which the left atrium is divided into 2 parts by a fold of tissue, a membrane, or a fibromuscular band
Identifier: MP:0010410
Parent terms: is a abnormal heart left atrium morphology; is a cor triatriatum
